Organism: Drosophila melanogaster
Source: FlyBase phenotype annotations (phenotypic class, or the anatomical structure affected)

Genes whose perturbation gives this phenotype (5):
- Abd-B (Abdominal B): Abd-B<iab9-tuh-3> PMID:8095914; Abd-B<iab9-Tab> PMID:8095914; Abd-B<iab9-65> PMID:8095914; 1 more
- dsx (doublesex): dsx<D>; dsx<M>; dsx<T>
- her (hermaphrodite): her<1> PMID:9486796; her<2> (maternal effect) PMID:8138157; her<1> (maternal effect) PMID:8138157; 2 more
- ix (intersex): ix<1> PMID:12448853; ix<2> PMID:12448853; ix<5> PMID:12448853
- Ras85D (Ras oncogene at 85D): Ras85D<e2F> PMID:8978043; Ras85D<05703> PMID:8978043

Further genes annotated to more specific terms (30):
- pfy (puffy)
- tyn (trynity)
- Dll (Distal-less)
- dpp (decapentaplegic)
- oc (ocelliless)
- Doa (Darkener of apricot)
- Pka-C1 (Protein kinase, cAMP-dependent, catalytic subunit 1)
- exd (extradenticle)
- smo (smoothened)
- en (engrailed)
- cad (caudal)
- wg (wingless)
- sha (shavenoid)
- ptc (patched)
- rn (rotund)
- tra (transformer)
- hth (homothorax)
- E(z) (Enhancer of zeste)
- bi (bifid)
- hh (hedgehog)
- cos (costa)
- vir (virilizer)
- CTCF (CTCF)
- sx (sexcombless)
- m (miniature)
- sim (single-minded)
- ca (claret)
- tra2 (transformer 2)
- ken (ken and barbie)
- trx (trithorax)

Phenotype: female terminalia
The entire set of internal and external structures in the distal half of the female abdomen, i.e. abdominal segments 8-10, that makes up the female genitalia and female analia (McQueen et al., 2022). It develops from the female genital disc (McQueen et al., 2022).
Identifier: FBbt:00004830
Parent terms: is a terminalia; is a female-specific anatomical entity
Child terms with annotated genes: female terminalia sensillum (9); female analia (16); female genitalia (20); hypogynium (17)
